TAP complex binding
Mus musculus, miEAA, miRPathDB GO Molecular function mature

microRNAs (14):
- mmu-miR-181c-5p
- mmu-miR-181d-5p
- mmu-miR-1968-5p
- mmu-miR-291a-5p
- mmu-miR-291b-5p
- mmu-miR-3058-5p
- mmu-miR-3074-1-3p
- mmu-miR-328-3p
- mmu-miR-331-3p
- mmu-miR-335-5p
- mmu-miR-409-3p
- mmu-miR-486a-5p
- mmu-miR-486b-5p
- mmu-miR-673-3p
